abnormal circulating HDL cholesterol level
Mus musculus, Mouse Genome Informatics, Mammalian Phenotype annotations of single-gene genotypes

any anomaly in the amount in the blood of the small lipoprotein:cholesterol complex that transports cholesterol out of the arteries and to the liver for reprocessing or excretion

Identifier: MP:0000184
Parent terms: is a abnormal circulating cholesterol level; is a abnormal circulating lipoprotein level
Child terms with annotated genes: decreased circulating HDL cholesterol level (243); increased circulating HDL cholesterol level (257)
Further genes annotated only to more specific terms: 487

Genes whose perturbation gives this phenotype (6):
- Scarb1 (scavenger receptor class B, member 1): Scarb1<tm1Dhu>/Scarb1<tm1Dhu> PMID:9539787
- Oca2 (oculocutaneous albinism II): Oca2<p-30PUb>/Oca2<p-x> PMID:15051828
- Lipg (lipase G, endothelial type): Lipg<tm1Tq>/Lipg<tm1Tq> PMID:17681148
- oed (edematous): oed/oed PMID:173621
- Apob (apolipoprotein B): Apob<tm1Mae>/Apob<tm1Mae> PMID:8921909
- Ppara (peroxisome proliferator activated receptor alpha): Ppara<tm1Gonz>/Ppara<tm1Gonz> PMID:11495927
